# CD4+ T cell, Heart

Organism: Mus musculus
Source: CellMarker 2.0
Tissue: Heart
Condition: normal

Marker genes (1):
- Cd4 (CD4 antigen): experiment (PMID 35222420)

Cell Ontology: CL:0000624
Papers: Single-Cell RNA Sequencing Identifies Intra-Graft Population Heterogeneity in Acute Heart Allograft Rejection in Mouse. Frontiers in immunology 2022 (PMID 35222420)
